# pristanoyl-CoA oxidase activity

Organism: Gallus gallus
Source: Gene Ontology annotations
Aspect: molecular function
Evidence codes: IBA biological aspect of ancestor

Catalysis of the reaction: (2S)-pristanoyl-CoA + O2 = (2E)-pristenoyl-CoA + H2O2.

Genes annotated directly (1):
- ACOX3 (acyl-CoA oxidase 3, pristanoyl): enables, IBA

Identifier: GO:0016402
Parent terms: is a acyl-CoA oxidase activity
